Organism: Homo sapiens
Source: Human Protein Atlas

Genes (361):
- ACBD7: (cancer enhanced, 15.3 pTPM)
- ADAMTS19: (cancer enhanced, 1.5 pTPM)
- ADAMTS8: (cancer enhanced, 4.9 pTPM)
- ADGB: (cancer enhanced, 1.4 pTPM)
- AGTR2: (group enriched, 4.9 pTPM)
- AKAP14: (cancer enhanced, 7.7 pTPM)
- AKAP19: (cancer enhanced, 47.1 pTPM)
- ALPP: (cancer enhanced, 15.6 pTPM)
- AMBN: (group enriched, 5.3 pTPM)
- AMELX: (group enriched, 3.3 pTPM)
- ANGPTL6: (group enriched, 6.2 pTPM)
- ANKRD66 (ankyrin repeat domain 66): (cancer enhanced, 3.3 pTPM)
- AP1S2: (group enriched, 47.5 pTPM)
- APOBEC4: (cancer enhanced, 1.2 pTPM)
- AQP5: (cancer enhanced, 125.9 pTPM)
- ARL10: (cancer enhanced, 14.5 pTPM)
- ARMC3: (cancer enhanced, 11.7 pTPM)
- ASIC2: (cancer enhanced, 2.1 pTPM)
- ASRGL1 (asparaginase and isoaspartyl peptidase 1): (cancer enhanced, 232.9 pTPM)
- ATP6V1C2: (group enriched, 115.6 pTPM)
- AZU1: (cancer enhanced, 1.6 pTPM)
- B3GAT2: (group enriched, 6.8 pTPM)
- B3GNT4: (group enriched, 25.3 pTPM)
- BEST1: (group enriched, 667.7 pTPM)
- BEX5: (cancer enhanced, 97.8 pTPM)
- C11orf16: (cancer enhanced, 2.9 pTPM)
- C11orf97: (cancer enhanced, 3.1 pTPM)
- C1orf87: (cancer enhanced, 1.3 pTPM)
- C22orf15 (chromosome 22 open reading frame 15): (cancer enhanced, 2.2 pTPM)
- C6orf118: (cancer enhanced, 3.5 pTPM)
- C6orf15 (chromosome 6 open reading frame 15): (cancer enhanced, 23.6 pTPM)
- CA8: (cancer enhanced, 8.9 pTPM)
- CABP7: (cancer enhanced, 4.5 pTPM)
- CACNG6: (cancer enhanced, 6.7 pTPM)
- CALCB: (cancer enhanced, 31.5 pTPM)
- CAPN12: (cancer enhanced, 13.1 pTPM)
- CAPS: (cancer enriched, 685.7 pTPM)
- CAPSL: (cancer enriched, 27.9 pTPM)
- CASKIN1: (group enriched, 11.1 pTPM)
- CCDC152: (group enriched, 40.3 pTPM)
- CCDC17 (coiled-coil domain containing 17): (group enriched, 4.4 pTPM)
- CCDC33: (cancer enhanced, 3.2 pTPM)
- CCDC73: (group enriched, 5.4 pTPM)
- CCDC78: (cancer enriched, 17.3 pTPM)
- CCNA1: (cancer enhanced, 31.8 pTPM)
- CCNO: (cancer enhanced, 25.0 pTPM)
- CDC20B: (cancer enhanced, 8.1 pTPM)
- CDH18: (cancer enhanced, 1.5 pTPM)
- CDHR3: (cancer enhanced, 8.9 pTPM)
- CDHR4: (cancer enriched, 17.6 pTPM)
- CEACAM21: (cancer enhanced, 5.2 pTPM)
- CFAP100: (cancer enhanced, 4.7 pTPM)
- CFAP107: (group enriched, 9.4 pTPM)
- CFAP126: (cancer enhanced, 57.3 pTPM)
- CFAP141: (cancer enhanced, 6.3 pTPM)
- CFAP144: (cancer enhanced, 18.1 pTPM)
- CFAP157: (cancer enhanced, 6.7 pTPM)
- CFAP161 (cilia and flagella associated protein 161): (cancer enhanced, 3.2 pTPM)
- CFAP206: (cancer enhanced, 4.2 pTPM)
- CFAP210: (cancer enhanced, 4.0 pTPM)
- CFAP276: (cancer enhanced, 19.2 pTPM)
- CFAP299: (cancer enhanced, 1.7 pTPM)
- CFAP43: (cancer enhanced, 10.1 pTPM)
- CFAP45: (cancer enhanced, 19.4 pTPM)
- CFAP47: (cancer enhanced, 1.1 pTPM)
- CFAP53: (cancer enhanced, 8.3 pTPM)
- CFAP57: (cancer enhanced, 3.9 pTPM)
- CFAP65: (cancer enhanced, 2.9 pTPM)
- CFAP73: (cancer enriched, 20.5 pTPM)
- CFAP77: (cancer enhanced, 8.9 pTPM)
- CFAP90: (cancer enhanced, 21.8 pTPM)
- CFAP99: (cancer enhanced, 1.6 pTPM)
- CHGA: (cancer enhanced, 183.2 pTPM)
- CHRNG: (cancer enhanced, 1.5 pTPM)
- CIBAR2: (cancer enhanced, 15.1 pTPM)
- CIMIP1: (cancer enriched, 79.6 pTPM)
- CIMIP2A: (cancer enriched, 3.2 pTPM)
- CIMIP2B: (cancer enhanced, 4.6 pTPM)
- CIMIP5: (cancer enhanced, 5.3 pTPM)
- CITED4: (cancer enhanced, 177.1 pTPM)
- CLDN22: (cancer enhanced, 6.2 pTPM)
- CLDN6: (group enriched, 67.5 pTPM)
- CLPSL1: (cancer enriched, 122.1 pTPM)
- CLVS1: (cancer enhanced, 7.5 pTPM)
- CLXN: (cancer enhanced, 13.2 pTPM)
- CNGA4: (cancer enriched, 3.2 pTPM)
- COL26A1: (group enriched, 24.1 pTPM)
- COL2A1: (group enriched, 8.9 pTPM)
- CROCC2: (cancer enriched, 2.2 pTPM)
- CRYAA: (cancer enhanced, 1.8 pTPM)
- CRYBA4: (group enriched, 2.9 pTPM)
- CRYBB1: (group enriched, 14.2 pTPM)
- CRYBB2 (crystallin beta B2): (cancer enhanced, 2.6 pTPM)
- CRYGC (crystallin gamma C): (cancer enhanced, 1.1 pTPM)
- CST4: (cancer enhanced, 23.4 pTPM)
- CTNNA2: (group enriched, 11.5 pTPM)
- DACT2: (cancer enhanced, 27.0 pTPM)
- DCDC2B: (group enriched, 3.0 pTPM)
- DKK4: (cancer enriched, 160.3 pTPM)
- DLX5: (cancer enriched, 163.8 pTPM)
- DLX6: (cancer enriched, 30.8 pTPM)
- DNAAF1: (cancer enhanced, 38.8 pTPM)
- DNAAF3: (cancer enhanced, 15.3 pTPM)
- DNAAF6: (cancer enhanced, 1.9 pTPM)
- DNAH11: (cancer enhanced, 3.2 pTPM)
- DNAH12: (cancer enhanced, 3.1 pTPM)
- DNAI1: (cancer enhanced, 9.5 pTPM)
- DNAI2: (cancer enhanced, 1.8 pTPM)
- DNAI3: (group enriched, 6.8 pTPM)
- DNAJB13: (cancer enhanced, 25.9 pTPM)
- DRC1: (cancer enhanced, 7.1 pTPM)
- DRC10: (cancer enhanced, 15.1 pTPM)
- DRC5: (cancer enhanced, 2.8 pTPM)
- DRC7: (group enriched, 8.2 pTPM)
- DYDC1: (cancer enhanced, 3.2 pTPM)
- DYDC2: (cancer enhanced, 13.9 pTPM)
- DYNLT4: (cancer enhanced, 3.9 pTPM)
- ECEL1: (cancer enriched, 31.4 pTPM)
- EFCAB10: (cancer enhanced, 13.6 pTPM)
- EFCAB12: (cancer enhanced, 5.4 pTPM)
- EME2: (group enriched, 6.0 pTPM)
- EMID1: (cancer enhanced, 108.1 pTPM)
- EML5: (group enriched, 2.5 pTPM)
- EMX2: (group enriched, 87.0 pTPM)
- ENKUR: (group enriched, 8.8 pTPM)
- ENO3: (cancer enhanced, 64.6 pTPM)
- ENO4: (cancer enhanced, 1.5 pTPM)
- ENSG00000248993: (cancer enhanced, 1.5 pTPM)
- ENSG00000249590: (cancer enhanced, 12.3 pTPM)
- ENSG00000250424: (cancer enhanced, 1.7 pTPM)
- ENSG00000251184: (cancer enhanced, 1.4 pTPM)
- ENSG00000255432: (cancer enhanced, 3.8 pTPM)
- ENSG00000256646: (cancer enhanced, 1.0 pTPM)
- ENSG00000260170: (cancer enhanced, 1.3 pTPM)
- ENSG00000261717: (cancer enhanced, 13.8 pTPM)
- ENSG00000267157: (cancer enhanced, 1.8 pTPM)
- ENSG00000267168: (cancer enhanced, 1.7 pTPM)
- ENSG00000267740: (cancer enhanced, 12.7 pTPM)
- ENSG00000268434: (cancer enhanced, 2.6 pTPM)
- ENSG00000268465: (cancer enhanced, 1.6 pTPM)
- ENSG00000268790: (cancer enriched, 6.1 pTPM)
- ENSG00000269095: (cancer enhanced, 3.3 pTPM)
- ENSG00000269590: (cancer enhanced, 1.6 pTPM)
- ENSG00000272822: (cancer enhanced, 6.2 pTPM)
- ENSG00000273154: (cancer enhanced, 2.5 pTPM)
- ENSG00000280778: (cancer enhanced, 7.6 pTPM)
- ENSG00000286165: (cancer enhanced, 6.9 pTPM)
- ENSG00000288636: (cancer enhanced, 2.5 pTPM)
- ENSG00000288681: (group enriched, 38.1 pTPM)
- ERAS: (group enriched, 5.6 pTPM)
- ERICH3 (glutamate rich 3): (cancer enhanced, 2.0 pTPM)
- ESR1: (cancer enhanced, 57.5 pTPM)
- EYA2: (cancer enhanced, 138.6 pTPM)
- FAM161B: (cancer enhanced, 35.6 pTPM)
- FAM181A: (group enriched, 3.5 pTPM)
- FAM216B: (cancer enhanced, 4.9 pTPM)
- FAM81B: (cancer enhanced, 11.2 pTPM)
- FBLN1: (cancer enhanced, 641.7 pTPM)
- FBXO15: (cancer enhanced, 2.7 pTPM)
- FGF17: (group enriched, 5.8 pTPM)
- FGF18: (group enriched, 29.5 pTPM)
- FGF8: (group enriched, 6.2 pTPM)
- FOXB1: (cancer enhanced, 1.6 pTPM)
- FOXH1: (group enriched, 20.4 pTPM)
- FOXJ1: (cancer enhanced, 118.5 pTPM)
- FOXN4: (cancer enhanced, 3.4 pTPM)
- GALP: (cancer enhanced, 1.0 pTPM)
- GAS2L2: (cancer enhanced, 2.9 pTPM)
- GATA2: (group enriched, 22.7 pTPM)
- GDF5 (growth differentiation factor 5): (cancer enriched, 6.5 pTPM)
- GGTLC2: (cancer enhanced, 2.0 pTPM)
- GLYATL2: (cancer enhanced, 15.8 pTPM)
- GLYATL3: (cancer enhanced, 2.0 pTPM)
- GPR82: (cancer enhanced, 5.7 pTPM)
- GRIA2: (group enriched, 7.5 pTPM)
- GSTA3: (cancer enhanced, 3.2 pTPM)
- H1-5: (group enriched, 10.0 pTPM)
- H3-5 (H3.5 histone): (cancer enhanced, 1.1 pTPM)
- H4C1: (cancer enhanced, 3.2 pTPM)
- H4C13: (cancer enhanced, 2.7 pTPM)
- H4C2: (group enriched, 3.6 pTPM)
- HAPLN3: (cancer enhanced, 74.6 pTPM)
- HAPSTR2 (HUWE1 associated protein modifying stress responses 2): (cancer enhanced, 1.0 pTPM)
- HOATZ: (cancer enhanced, 14.1 pTPM)
- HOXA10-HOXA9: (cancer enriched, 2.4 pTPM)
- HOXB5: (cancer enhanced, 35.7 pTPM)
- HOXB6: (cancer enhanced, 68.1 pTPM)
- HOXB8: (cancer enhanced, 57.4 pTPM)
- HSFX4: (group enriched, 1.8 pTPM)
- HTR3C: (cancer enhanced, 0.0 pTPM)
- HTR3E: (cancer enhanced, 0.0 pTPM)
- IDI2: (group enriched, 5.5 pTPM)
- IL19: (cancer enhanced, 9.2 pTPM)
- ISLR2: (cancer enhanced, 6.8 pTPM)
- JSRP1: (cancer enhanced, 23.9 pTPM)
- KANK4: (cancer enhanced, 11.6 pTPM)
- KCNE1: (cancer enhanced, 1.4 pTPM)
- KCNH3: (cancer enhanced, 6.4 pTPM)
- KCNJ4: (group enriched, 1.3 pTPM)
- KCNRG: (cancer enhanced, 4.7 pTPM)
- KIF19: (cancer enhanced, 3.4 pTPM)
- KIF6: (group enriched, 1.4 pTPM)
- KLHL14: (group enriched, 12.7 pTPM)
- KRT27: (cancer enriched, 7.3 pTPM)
- KRT28: (cancer enhanced, 1.8 pTPM)
- KRT71: (cancer enriched, 4.5 pTPM)
- KRTAP2-3: (cancer enhanced, 1.3 pTPM)
- KRTAP5-4: (cancer enriched, 2.3 pTPM)
- LBHD1: (cancer enhanced, 23.6 pTPM)
- LDLRAD1: (cancer enhanced, 8.0 pTPM)
- LDLRAD2: (group enriched, 53.0 pTPM)
- LENG1: (group enriched, 15.5 pTPM)
- LGR5: (group enriched, 35.6 pTPM)
- LHFPL5: (cancer enhanced, 12.4 pTPM)
- LHFPL7: (group enriched, 4.0 pTPM)
- LOC128031835: (cancer enhanced, 1.6 pTPM)
- LOC128092252 (uncharacterized LOC128092252): (cancer enhanced, 1.1 pTPM)
- LOC128092253: (cancer enhanced, 2.8 pTPM)
- LRRC10B: (cancer enhanced, 7.4 pTPM)
- LRRC46: (cancer enhanced, 14.8 pTPM)
- LRRC71: (cancer enriched, 3.5 pTPM)
- LRRN2: (group enriched, 27.0 pTPM)
- LRRTM1: (group enriched, 34.7 pTPM)
- LRTM1: (cancer enhanced, 1.1 pTPM)
- LSMEM2: (group enriched, 14.8 pTPM)
- MAP2K6: (cancer enhanced, 41.7 pTPM)
- MAP3K12: (cancer enhanced, 26.7 pTPM)
- MAP3K19: (cancer enhanced, 1.7 pTPM)
- MAPK15: (cancer enhanced, 19.3 pTPM)
- MCF2L2: (cancer enhanced, 4.2 pTPM)
- MED26 (mediator complex subunit 26): (cancer enriched, 92.8 pTPM)
- MINAR2: (cancer enhanced, 1.1 pTPM)
- MMACHC: (cancer enhanced, 48.9 pTPM)
- MMEL1: (cancer enhanced, 22.9 pTPM)
- MMP26: (cancer enriched, 19.5 pTPM)
- MMP7: (cancer enhanced, 957.2 pTPM)
- MORN5: (cancer enhanced, 12.1 pTPM)
- MRAP: (cancer enhanced, 8.1 pTPM)
- MRNIP: (group enriched, 71.2 pTPM)
- MS4A8: (cancer enhanced, 30.0 pTPM)
- MSX1 (msh homeobox 1): (cancer enriched, 338.1 pTPM)
- MT4: (cancer enriched, 69.7 pTPM)
- MUC16: (group enriched, 35.8 pTPM)
- MYH7B: (cancer enhanced, 13.1 pTPM)
- MYLK3: (cancer enhanced, 1.7 pTPM)
- MYOCOS (myocilin opposite strand): (cancer enhanced, 17.8 pTPM)
- NEK10: (group enriched, 2.7 pTPM)
- NEUROG2: (cancer enhanced, 1.5 pTPM)
- NHLRC4: (group enriched, 4.4 pTPM)
- NKX6-3: (group enriched, 1.7 pTPM)
- NUDT17: (cancer enhanced, 22.7 pTPM)
- NWD1: (group enriched, 2.8 pTPM)
- OBP2B: (cancer enhanced, 4.5 pTPM)
- ODAD1: (cancer enhanced, 5.6 pTPM)
- ODAD2: (cancer enhanced, 4.1 pTPM)
- OR7D4 (olfactory receptor family 7 subfamily D member 4): (group enriched, 1.0 pTPM)
- OTOR: (cancer enriched, 1.6 pTPM)
- OVGP1: (group enriched, 98.1 pTPM)
- PACSIN1: (cancer enhanced, 8.4 pTPM)
- PAQR3: (cancer enhanced, 3.0 pTPM)
- PCYT1B: (group enriched, 2.1 pTPM)
- PGR: (group enriched, 15.7 pTPM)
- PHKG1: (group enriched, 27.1 pTPM)
- PKD2L2: (cancer enhanced, 5.1 pTPM)
- PKHD1L1: (group enriched, 14.6 pTPM)
- PLPPR3: (group enriched, 4.5 pTPM)
- PMCH: (cancer enhanced, 3.2 pTPM)
- PMFBP1: (cancer enhanced, 20.7 pTPM)
- PNMA6E: (cancer enhanced, 1.9 pTPM)
- PNOC: (group enriched, 28.1 pTPM)
- PPA2: (cancer enhanced, 152.3 pTPM)
- PPEF2: (cancer enhanced, 1.8 pTPM)
- PRCD: (cancer enriched, 3.4 pTPM)
- PRLH: (cancer enhanced, 1.4 pTPM)
- PRPH: (group enriched, 11.5 pTPM)
- PRSS54: (group enriched, 2.0 pTPM)
- PSPH: (cancer enhanced, 318.1 pTPM)
- PZP: (cancer enhanced, 1.3 pTPM)
- RAD1: (cancer enriched, 52.7 pTPM)
- REC8: (cancer enhanced, 26.1 pTPM)
- RNASEK-C17orf49: (cancer enhanced, 6.4 pTPM)
- RNF183: (cancer enriched, 26.5 pTPM)
- ROPN1L: (cancer enhanced, 13.4 pTPM)
- RP1: (cancer enhanced, 1.6 pTPM)
- RSPH1: (cancer enhanced, 58.0 pTPM)
- RSPH10B: (group enriched, 5.8 pTPM)
- RSPH4A: (cancer enhanced, 6.7 pTPM)
- RSPH9: (group enriched, 17.0 pTPM)
- RXFP1: (cancer enriched, 6.4 pTPM)
- S100A3: (group enriched, 41.7 pTPM)
- SAMD11: (cancer enhanced, 41.1 pTPM)
- SAPCD1: (cancer enhanced, 2.3 pTPM)
- SATL1: (cancer enhanced, 1.4 pTPM)
- SCGB1D1: (group enriched, 9.6 pTPM)
- SCGB1D4: (cancer enriched, 59.4 pTPM)
- SCGB2A1: (group enriched, 897.5 pTPM)
- SCX: (group enriched, 16.9 pTPM)
- SEMA3E: (cancer enhanced, 7.8 pTPM)
- SERINC4: (group enriched, 1.6 pTPM)
- SFT2D3: (group enriched, 7.9 pTPM)
- SH2D7: (cancer enhanced, 1.5 pTPM)
- SHLD1: (cancer enhanced, 50.6 pTPM)
- SLC18A2: (cancer enhanced, 8.2 pTPM)
- SLC22A16: (cancer enriched, 3.6 pTPM)
- SLC23A1: (group enriched, 4.1 pTPM)
- SNTN: (cancer enhanced, 21.3 pTPM)
- SOHLH1: (group enriched, 3.1 pTPM)
- SOX17: (cancer enhanced, 160.6 pTPM)
- SP9: (cancer enhanced, 3.4 pTPM)
- SPATA31G1: (cancer enhanced, 4.7 pTPM)
- SPATS1: (group enriched, 2.6 pTPM)
- SPDYA: (group enriched, 8.6 pTPM)
- SPEF1: (cancer enhanced, 9.3 pTPM)
- SPMIP6: (cancer enhanced, 33.8 pTPM)
- SPRN: (group enriched, 5.4 pTPM)
- SRRM5: (group enriched, 12.7 pTPM)
- STMND1: (group enriched, 5.6 pTPM)
- STOML3 (stomatin like 3): (cancer enhanced, 2.8 pTPM)
- STXBP6 (syntaxin binding protein 6): (cancer enhanced, 77.3 pTPM)
- TAC1: (cancer enhanced, 12.1 pTPM)
- TEKT1: (cancer enhanced, 10.2 pTPM)
- TEKT2 (tektin 2): (cancer enhanced, 18.8 pTPM)
- TEKT3 (tektin 3): (cancer enhanced, 2.0 pTPM)
- TEKT4: (cancer enhanced, 3.3 pTPM)
- TERB1: (cancer enhanced, 6.5 pTPM)
- TGM7: (cancer enriched, 2.2 pTPM)
- TMEM132A (transmembrane protein 132A): (cancer enhanced, 215.4 pTPM)
- TMEM178A: (group enriched, 18.2 pTPM)
- TMEM190: (cancer enriched, 48.5 pTPM)
- TNNI3: (group enriched, 11.2 pTPM)
- TPH1: (cancer enhanced, 5.1 pTPM)
- TRBV5-5 (T cell receptor beta variable 5-5): (cancer enhanced, 2.8 pTPM)
- TRDJ2: (group enriched, 4.0 pTPM)
- TREH: (cancer enhanced, 20.4 pTPM)
- TRH (thyrotropin releasing hormone): (cancer enhanced, 23.1 pTPM)
- TRIM43: (cancer enhanced, 1.3 pTPM)
- TSNAXIP1: (cancer enhanced, 3.5 pTPM)
- TTC29: (cancer enhanced, 1.7 pTPM)
- TTLL10: (cancer enhanced, 2.4 pTPM)
- TTLL9: (cancer enhanced, 1.4 pTPM)
- TUBA4B: (cancer enriched, 9.6 pTPM)
- TUNAR: (group enriched, 5.6 pTPM)
- UCMA: (cancer enhanced, 1.3 pTPM)
- VAX1: (cancer enhanced, 1.8 pTPM)
- VAX2: (cancer enhanced, 10.3 pTPM)
- VPS28: (cancer enhanced, 22.8 pTPM)
- VSIG8: (group enriched, 9.1 pTPM)
- VTCN1: (group enriched, 88.0 pTPM)
- VWA3A: (cancer enhanced, 6.5 pTPM)
- WDR38: (group enriched, 13.5 pTPM)
- WDR74: (cancer enhanced, 886.1 pTPM)
- WFDC2: (cancer enhanced, 6074.1 pTPM)
- WFDC6: (cancer enhanced, 1.5 pTPM)
- WHR1: (cancer enhanced, 2.2 pTPM)
- WIF1: (cancer enhanced, 29.5 pTPM)
- WNT6: (group enriched, 4.1 pTPM)
- WNT7A: (cancer enhanced, 30.7 pTPM)
- ZBBX: (cancer enhanced, 1.8 pTPM)
- ZMYND10: (cancer enhanced, 24.8 pTPM)
- ZNF430: (cancer enriched, 114.5 pTPM)
- ZNF593OS (ZNF593 opposite strand): (group enriched, 13.1 pTPM)

Gene class: Elevated expression in Uterine Corpus Endometrial Carcinoma (TCGA) (cancer)
